PMC11761043-media-2.xls-r_0_3-CEBPZ_CEBPZ
Homo sapiens, Harmonizome dataset Rummagene Transcription Factor Associations 2026

Study: PMC11761043
Set type: transcription factor
Association: gene-transcription factor associations from automated text-mining of biomedical literature
Measurement: association by text-mining

Genes (15):
GRWD1, UTP4, RPL23A, AIRIM, TBL3, RPL13A, NAT10, RRS1, PWP1, DKC1, WDR36, DDX54, WDR74, LAS1L, POLR1E
